Organism: Canis lupus familiaris
Source: Gene Ontology annotations
Aspect: molecular function
Evidence codes: IEA electronic annotation

Genes annotated directly (1):
- SLC25A11 (solute carrier family 25 member 11): enables, IEA

GO term: oxoglutarate:malate antiporter activity
Enables the transfer of a solute or solutes from one side of a membrane to the other according to the reaction: oxoglutarate(out) + malate(in) = oxoglutarate(in) + malate(out).
Identifier: GO:0015367
Synonyms: 2-oxoglutarate/malate carrier protein
Parent terms: is a alpha-ketoglutarate transmembrane transporter activity; is a malate transmembrane transporter activity; is a antiporter activity
